Organism: Homo sapiens
Source: Harmonizome dataset GeneRIF Biological Term Annotations
Set type: biological term
Association: gene-biological term associations from literature-supported statements describing functions of genes
Measurement: association by literature curation

Genes (44):
ANXA11, AURKA, BOD1, CCDC69, CCNB1, CDK1, CKAP2, CKAP5, CLTC, CLTCL1, CNOT12, ECT2, EPB41, FERMT1, GSK3B, HDAC3, HRAS, KIF15, KIF2A, KIF2C, KIF4A, LAMTOR5, MAPRE1, NEDD9, NUMA1,
PLK1, PRC1, RACGAP1, RAF1, RCC1, RHOA, SACM1L, SPAG5, STAG2, SUN1, SUN2, TACC3, TERF1, TPPP3, TPX2, TUBG1, TUBGCP5, WNK1, XPO1

Gene set: spindles
